# RIPK1 INHIBITOR 22B

Organism: Homo sapiens
Source: Harmonizome dataset DGIdb Drug Targets 2026
Set type: drug
Association: protein-drug associations by data aggregation and curation
Measurement: association by data aggregation

Genes (11):
EIF2AK1 RIPK3 DDR1 MERTK RIPK1 MAP4K5 AXL NTRK3 NTRK2 NTRK1 FLT4

Link: https://dgidb.org/results?searchType=drug&searchTerms=RIPK1 INHIBITOR 22B
